Disease: stroke
Species: Danio rerio
Database: Alliance of Genome Resources disease annotations
Description: A cerebrovascular disease that is characterized by disruption of blood flow to the brain resulting in damage to brain cells due to a lack of oxygen.
Identifier: DOID:0051061
Synonyms: Acute Cerebrovascular Accident; acute cerebrovascular accidents; Acute Stroke; Acute Strokes; Apoplexy; Brain Vascular Accident
Parent terms: is a cerebrovascular disease
Child terms with annotated genes: ischemic stroke (3); brain infarction (302)
Evidence codes: IEA electronic annotation

Associated genes (177):
- abcc8 (ATP binding cassette subfamily C member 8): implicated via orthology, IEA based on ABCC8 (Hsa)
- abcc8b: implicated via orthology, IEA based on ABCC8 (Hsa)
- acanb (aggrecan b): implicated via orthology, IEA based on Acan (Rno)
- ace: implicated via orthology, IEA based on ACE (Hsa)
- ache: marker via orthology, IEA based on ACHE (Hsa)
- adamts12: implicated via orthology, IEA based on ADAMTS12 (Hsa)
- adamts2a: implicated via orthology, IEA based on ADAMTS2 (Hsa)
- adamts2b (ADAM metallopeptidase with thrombospondin type 1 motif, 2b): implicated via orthology, IEA based on ADAMTS2 (Hsa)
- adipoqa: marker via orthology, IEA based on ADIPOQ (Hsa)
- adipoqb: marker via orthology, IEA based on ADIPOQ (Hsa)
- admb: marker via orthology, IEA based on Adm (Rno)
- agt: implicated via orthology, IEA based on AGT (Hsa)
- agtr2: implicated via orthology, IEA based on Agtr2 (Rno)
- agxt2: implicated via orthology, IEA based on AGXT2 (Hsa)
- ahsgb: marker via orthology, IEA based on AHSG (Hsa)
- aldoca: marker via orthology, IEA based on ALDOC (Hsa)
- aldocb: marker via orthology, IEA based on ALDOC (Hsa)
- alox5ap (arachidonate 5-lipoxygenase activating protein): implicated via orthology, IEA based on ALOX5AP (Hsa)
- angpt1 (angiopoietin 1): marker via orthology, IEA based on Angpt1 (Rno)
- angpt2a: marker via orthology, IEA based on Angpt2 (Rno)
- apoda.2: marker via orthology, IEA based on Apod (Rno)
- apodb: marker via orthology, IEA based on Apod (Rno)
- ascl1a: implicated via orthology, IEA based on Ascl1 (Rno)
- ascl1b: implicated via orthology, IEA based on Ascl1 (Rno)
- avp: marker via orthology, IEA based on AVP (Hsa)
- bdnf: marker via orthology, IEA based on Bdnf (Rno)
- bmp4: implicated via orthology, IEA based on Bmp4 (Rno)
- casp2: marker via orthology, IEA based on Casp2 (Rno)
- casp3a: marker via orthology, IEA based on Casp3 (Rno)
- casp3b (caspase 3, apoptosis-related cysteine peptidase b): marker via orthology, IEA based on Casp3 (Rno)
- cast: implicated via orthology, IEA based on Cast (Rno)
- ccl35.2: marker via orthology, IEA based on Ccl2 (Rno)
- ccl38.1: marker via orthology, IEA based on Ccl2 (Rno) | implicated via orthology, IEA based on CCL2 (Hsa)
- ccl38.6: marker via orthology, IEA based on Ccl2 (Rno) | implicated via orthology, IEA based on CCL2 (Hsa)
- cd40: marker via orthology, IEA based on CD40 (Hsa)
- cd44b: marker via orthology, IEA based on Cd44 (Rno)
- cd63: marker via orthology, IEA based on CD63 (Hsa)
- cfh: marker via orthology, IEA based on Cfh (Rno)
- cfhl1: marker via orthology, IEA based on Cfh (Rno)
- cfhl2: marker via orthology, IEA based on Cfh (Rno)
- col4a1: implicated via orthology, IEA based on COL4A1 (Hsa)
- col4a2: implicated via orthology, IEA based on COL4A2 (Hsa)
- csf3a: implicated via orthology, IEA based on CSF3 (Hsa)
- csf3b: implicated via orthology, IEA based on CSF3 (Hsa)
- ctnnb1 (catenin beta 1): marker via orthology, IEA based on CTNNB1 (Hsa)
- ctnnb2: marker via orthology, IEA based on CTNNB1 (Hsa)
- cyp11c1: implicated via orthology, IEA based on CYP11B2 (Hsa)
- ednraa: implicated via orthology, IEA based on Ednra (Rno)
- ednrab (endothelin receptor type Ab): implicated via orthology, IEA based on Ednra (Rno)
- enpp1: implicated via orthology, IEA based on ENPP1 (Hsa)
- ephx2: implicated via orthology, IEA based on Ephx2 (Rno); IEA based on EPHX2 (Hsa)
- erbb4a: marker via orthology, IEA based on Erbb4 (Rno)
- erbb4b (erb-b2 receptor tyrosine kinase 4b): marker via orthology, IEA based on Erbb4 (Rno)
- esr2a: implicated via orthology, IEA based on Esr2 (Rno)
- esr2b: implicated via orthology, IEA based on Esr2 (Rno)
- f13a1a.1: implicated via orthology, IEA based on F13A1 (Hsa)
- f13a1b (coagulation factor XIII A chain b): implicated via orthology, IEA based on F13A1 (Hsa)
- f2: implicated via orthology, IEA based on F2 (Hsa)
- f8: marker via orthology, IEA based on F8 (Hsa)
- fabp2: implicated via orthology, IEA based on FABP2 (Hsa)
- fgb: implicated via orthology, IEA based on FGB (Hsa)
- fgg: implicated via orthology, IEA based on FGG (Hsa)
- gas6: implicated via orthology, IEA based on GAS6 (Hsa)
- gfap: marker via orthology, IEA based on GFAP (Hsa)
- gfra1a: marker via orthology, IEA based on Gfra1 (Rno)
- gfra1b: marker via orthology, IEA based on Gfra1 (Rno)
- gpx3: marker via orthology, IEA based on GPX3 (Hsa)
- gstm.1: implicated via orthology, IEA based on GSTM1 (Hsa)
- gstm.2: implicated via orthology, IEA based on GSTM1 (Hsa)
- hgfb: implicated via orthology, IEA based on Hgf (Rno)
- hmgcra: implicated via orthology, IEA based on HMGCR (Hsa), Hmgcr (Rno)
- hmgcrb: implicated via orthology, IEA based on HMGCR (Hsa), Hmgcr (Rno)
- hmox1a: implicated via orthology, IEA based on HMOX1 (Hsa)
- hmox1b: implicated via orthology, IEA based on HMOX1 (Hsa)
- hp: marker via orthology, IEA based on HP (Hsa)
- hsp70.1: implicated via orthology, IEA based on HSPA1B (Hsa)
- hsp70.3: implicated via orthology, IEA based on HSPA1B (Hsa)
- hsp70l: implicated via orthology, IEA based on HSPA1B (Hsa)
- hspa1b: implicated via orthology, IEA based on HSPA1B (Hsa)
- icam3: implicated via orthology, IEA based on Icam1 (Rno)
- ifng1: marker via orthology, IEA based on IFNG (Hsa)
- ifng1r: marker via orthology, IEA based on IFNG (Hsa)
- igf1: marker via orthology, IEA based on Igf1 (Rno); IEA based on IGF1 (Hsa)
- igf1ra: implicated via orthology, IEA based on IGF1R (Hsa)
- igf1rb: implicated via orthology, IEA based on IGF1R (Hsa)
- il10: marker via orthology, IEA based on Il10 (Rno) | implicated via orthology, IEA based on IL10 (Hsa), Il10 (Rno)
- il1fma: implicated via orthology, IEA based on IL1RN (Hsa)
- il4 (interleukin 4): marker via orthology, IEA based on IL4 (Hsa)
- il4r.1: marker via orthology, IEA based on IL4R (Hsa) | implicated via orthology, IEA based on IL4R (Hsa)
- il6: implicated via orthology, IEA based on IL6 (Hsa)
- itga2.2: implicated via orthology, IEA based on ITGA2 (Hsa)
- itga2.3: implicated via orthology, IEA based on ITGA2 (Hsa)
- itga2b: implicated via orthology, IEA based on Itga2b (Rno)
- itgb3a (integrin subunit beta 3a): implicated via orthology, IEA based on ITGB3 (Hsa), Itgb3 (Rno)
- itgb3b: implicated via orthology, IEA based on ITGB3 (Hsa), Itgb3 (Rno)
- jak2a: implicated via orthology, IEA based on Jak2 (Rno)
- jak2b: implicated via orthology, IEA based on Jak2 (Rno)
- kdr: implicated via orthology, IEA based on Kdr (Rno)
- kif6 (kinesin family member 6): implicated via orthology, IEA based on KIF6 (Hsa)
- kl: implicated via orthology, IEA based on KL (Hsa)
- kng1 (kininogen 1): implicated via orthology, IEA based on KNG1 (Hsa)
- ldlra: implicated via orthology, IEA based on LDLR (Hsa)
- ldlrb: implicated via orthology, IEA based on LDLR (Hsa)
- mapk8a: implicated via orthology, IEA based on Mapk8 (Rno)
- mapk8b: implicated via orthology, IEA based on Mapk8 (Rno)
- mhc2d8.45b1 (major histocompatibility complex class II d8.45b1): implicated via orthology, IEA based on HLA-DQB1 (Hsa), HLA-DRB1 (Hsa)
- mhc2daa: implicated via orthology, IEA based on HLA-DQA1 (Hsa)
- mhc2dab (major histocompatibility complex class II DAB gene): implicated via orthology, IEA based on HLA-DQB1 (Hsa), HLA-DRB1 (Hsa)
- mhc2dbb: implicated via orthology, IEA based on HLA-DQB1 (Hsa), HLA-DRB1 (Hsa)
- mhc2dcb: implicated via orthology, IEA based on HLA-DQB1 (Hsa), HLA-DRB1 (Hsa)
- mhc2dga (major histocompatibility complex class II DGA gene): implicated via orthology, IEA based on HLA-DQA1 (Hsa)
- mhc2dgb: implicated via orthology, IEA based on HLA-DQB1 (Hsa), HLA-DRB1 (Hsa)
- mif: marker via orthology, IEA based on MIF (Hsa), Mif (Rno)
- mmp2: marker via orthology, IEA based on MMP2 (Hsa), Mmp2 (Rno)
- mmp30: marker via orthology, IEA based on Mmp3 (Rno)
- mmp9: marker via orthology, IEA based on Mmp9 (Rno) | implicated via orthology, IEA based on MMP9 (Hsa)
- mthfr: implicated via orthology, IEA based on MTHFR (Hsa)
- ndfip1: marker via orthology, IEA based on Ndfip1 (Rno)
- ndfip1l: marker via orthology, IEA based on Ndfip1 (Rno)
- ndufc2: implicated via orthology, IEA based on NDUFC2 (Hsa); IEA based on Ndufc2 (Rno)
- nedd4l: marker via orthology, IEA based on Nedd4l (Rno)
- nefla: marker via orthology, IEA based on NEFL (Hsa)
- neflb: marker via orthology, IEA based on NEFL (Hsa)
- ngfa: implicated via orthology, IEA based on Ngf (Rno)
- ngfb: implicated via orthology, IEA based on Ngf (Rno)
- nos1: implicated via orthology, IEA based on Nos1 (Rno)
- nos2a: marker via orthology, IEA based on Nos2 (Rno)
- nos2b: marker via orthology, IEA based on Nos2 (Rno)
- nostrin: marker via orthology, IEA based on Nostrin (Rno)
- nppa: implicated via orthology, IEA based on NPPA (Hsa)
- npy1r: implicated via orthology, IEA based on Npy1r (Rno)
- nr3c1: implicated via orthology, IEA based on Nr3c1 (Rno)
- ntd5: implicated via orthology, IEA based on APOH (Hsa)
- ntrk2a: marker via orthology, IEA based on Ntrk2 (Rno)
- oxt: marker via orthology, IEA based on AVP (Hsa)
- pak1: marker via orthology, IEA based on PAK1 (Hsa)
- pde4d: marker via orthology, IEA based on Pde4d (Rno) | implicated via orthology, IEA based on PDE4D (Hsa)
- pde5ab: implicated via orthology, IEA based on Pde5a (Rno)
- pdgfra: marker via orthology, IEA based on Pdgfra (Rno)
- pla2g7 (phospholipase A2, group VII (platelet-activating factor acetylhydrolase, plasma)): marker via orthology, IEA based on PLA2G7 (Hsa)
- plat: marker via orthology, IEA based on PLAT (Hsa)
- pon2: implicated via orthology, IEA based on PON2 (Hsa)
- ppp1r15a (protein phosphatase 1, regulatory subunit 15A): implicated via orthology, IEA based on Ppp1r15a (Rno)
- prkcda: implicated via orthology, IEA based on Prkcd (Rno)
- prkcdb: implicated via orthology, IEA based on Prkcd (Rno)
- proza: implicated via orthology, IEA based on PROZ (Hsa)
- prozb: implicated via orthology, IEA based on PROZ (Hsa)
- ptgs2a: implicated via orthology, IEA based on PTGS2 (Hsa)
- ptgs2b (prostaglandin-endoperoxide synthase 2b): implicated via orthology, IEA based on PTGS2 (Hsa)
- pth1a: marker via orthology, IEA based on PTH (Hsa)
- pth1b: marker via orthology, IEA based on PTH (Hsa)
- rnls: implicated via orthology, IEA based on RNLS (Hsa)
- s100b: marker via orthology, IEA based on S100B (Hsa), S100b (Rno)
- sele: implicated via orthology, IEA based on SELL (Hsa)
- serpine1: marker via orthology, IEA based on SERPINE1 (Hsa)
- si:busm1-194e12.8: implicated via orthology, IEA based on HLA-DQA1 (Hsa)
- si:ch73-208g10.1: implicated via orthology, IEA based on Icam1 (Rno)
- si:ch73-383l1.1: marker via orthology, IEA based on Erbb4 (Rno)
- src: implicated via orthology, IEA based on Src (Rno)
- tgfa: implicated via orthology, IEA based on Tgfa (Rno)
- thbd: marker via orthology, IEA based on THBD (Hsa)
- tlr4ba: marker via orthology, IEA based on TLR4 (Hsa)
- tnfa (tumor necrosis factor a (TNF superfamily, member 2)): marker via orthology, IEA based on Tnf (Rno) | implicated via orthology, IEA based on TNF (Hsa)
- tnfb (tumor necrosis factor b (TNF superfamily, member 2)): implicated via orthology, IEA based on TNF (Hsa)
- tnfrsf11b: marker via orthology, IEA based on TNFRSF11B (Hsa)
- tnni2a.1: marker via orthology, IEA based on TNNI3 (Hsa)
- tnni2a.2: marker via orthology, IEA based on TNNI3 (Hsa)
- tnni2a.3: marker via orthology, IEA based on TNNI3 (Hsa)
- tnni2a.4: marker via orthology, IEA based on TNNI3 (Hsa)
- tnni2b.1: marker via orthology, IEA based on TNNI3 (Hsa)
- tnni2b.2: marker via orthology, IEA based on TNNI3 (Hsa)
- ucp2 (uncoupling protein 2): implicated via orthology, IEA based on UCP2 (Hsa)
- vcam1a: implicated via orthology, IEA based on VCAM1 (Hsa)
- vcam1b: implicated via orthology, IEA based on VCAM1 (Hsa)
- vegfaa: marker via orthology, IEA based on Vegfa (Rno)
- vegfab: marker via orthology, IEA based on Vegfa (Rno)
- zgc:123107: implicated via orthology, IEA based on HLA-DQA1 (Hsa)

Further genes annotated to more specific terms (247):
adka, adkb, adma, adnpb, aifm1, ak1, aldh2.1, aldh2.2, anxa1a, anxa1b, anxa1c, anxa1d, ap2b1, apaf1, apcs, apoa4a, apoa4b.1, apoa4b.2, apoba, apobb.1, apobb.2, apoea, apoeb, appa, appb,
arrb2b, atp2b2, bada, badb, baxa, bcan, bcl2a, becn1, bhmt, bnip3, bnip3la, bnip3lb, brinp3a.1, brinp3a.2, brinp3b, c3a.1, c3a.2, c3a.4, calca, calcrla, camk2a, cart2, casp6a, casp6b.1, casp6b.2,
cbsa, cbsb, cd8a, cldn5a, creb1a, creb1b, crhb, crp3, crp4, crp5, crp6, crp7, crtc1a, ctsba, ctsbb, cxcr3.1, cxcr3.3, cyp2r1, dclk2b, dicer1, dnmt3aa, dnmt3ab, dynll1, egr1, egr2b,
egr4, eif2s1a, eif2s1b, epcam, ephb2a, epoa, epob, ercc6, f5, f7, f7i, fgf2, g6pd, gap43, gapdh, gch1, gch2, gdnfa, gdnfb, ghrl, glula, glulb, grin1a, grin1b, grin2aa,
grin2ba, grin2bb, grin3a, grin3ba, grin3bb, grpel1, gsk3ba, gsna, gsnb, gzm3.2, hamp, has2, hdac9b, hif1aa, hif1ab, hmgb1a, hmgb1b, hnf1a, hnmt, hspa4a, hspa4b, htr2b, htra1a, htra1b, htra2-10,
htra2-14, htra2-3, htra2-4, htra2-6, htra2-7, hvcn1, ifnphi2, ifnphi3, igf2a, igf2b, il15, il1b, irf4a, irf4b, irf4l, itga9, itgam.2, kalrna, kalrnb, kcnk6, kcnn4, lipg, lta, ltc4s, mag,
map2, mapk1, mapk3, maptb, mdka, mdkb, meis2a, mgp, mhc1uba, mhc1uma, mhc1zba, mhc1zca, mhc1zda, mhc1zea, mhc1zfa, mhc1zja, mmp14a, mmp14b, msi1b, mtor, mtr, myrf, naalad2, nae1, nampt4.1,
ncam1a, ncam1b, ndufa13, nes, nfe2l2a, nfkbiab, ngfrb, nod2, notch3, nox1, npy, nr1h3, nrg1, ntrk2b, ogg1, park7, parp1, pawr, pbx1b, pdgfrb, pdx1, phactr1, polb, pon1, ppp2cab,
prcp, prkcg, pros1, ptgis, ptprz1a, ptprz1b, rbfox3a, rbfox3b, rbp4, rnasel2, rnasel3, rpl28, runx1, scn1laa, scn1lab, serpinf1, serping1, shha, shhb, si:busm1-sl7.7, si:dkey-10b15.8, slc12a2, slc12a2l, slc1a2a, slc1a2b,
slc2a1a, slc6a1b, slc9a1a, slc9a1b, snap91a, snap91b, sod1, sos1, sst6.1, tbxas1, tgfb1a, th, tnfrsf1a, tomm40, tomm40l, tpcn2, tyms, upp1, vim, viml, xrcc1, zgc:153993
